# STEAP3

Organism: Homo sapiens
Source: Enrichr library BioPlex 2017
Set type: proteins that physically interact with the named protein or belong to its complex
Resource: http://bioplex.hms.harvard.edu/

Genes (18):
- ASPH (aspartate beta-hydroxylase)
- ATP2B2 (ATPase plasma membrane Ca2+ transporting 2)
- BSG (basigin (Ok blood group))
- CD83 (CD83 molecule)
- DLK1 (delta like non-canonical Notch ligand 1)
- DPEP1 (dipeptidase 1)
- ENPP6 (ectonucleotide pyrophosphatase/phosphodiesterase 6)
- FAM177A1 (family with sequence similarity 177 member A1)
- MBLAC2 (metallo-beta-lactamase domain containing 2)
- MRAP2 (melanocortin 2 receptor accessory protein 2)
- NT5E (5'-nucleotidase ecto)
- PTGIR (prostaglandin I2 receptor)
- RANBP6 (RAN binding protein 6)
- SCN3B (sodium voltage-gated channel beta subunit 3)
- SLC39A4 (solute carrier family 39 member 4)
- TEX29 (testis expressed 29)
- TIGD5 (tigger transposable element derived 5)
- TMEFF1 (transmembrane protein with EGF like and two follistatin like domains 1)
